# Microdysgenesis

Organism: Homo sapiens
Source: DisGeNET, all sources
Class: Congenital Abnormality

Score below 0.1, mostly text-mined (6):
HCRT, SPAST, TAC1, TRPM2, CILK1, EFHC1

UMLS: C0431388
